# response to lipopolysaccharide (GO:0032496)

Organism: Homo sapiens
Source: miEAA, GO Annotations indirect mature

microRNAs (843):
hsa-let-7a-2-3p, hsa-let-7a-3p, hsa-let-7a-5p, hsa-let-7b-3p, hsa-let-7b-5p, hsa-let-7c-3p, hsa-let-7c-5p, hsa-let-7d-5p, hsa-let-7e-5p, hsa-let-7f-1-3p, hsa-let-7f-5p, hsa-let-7g-3p, hsa-let-7i-5p, hsa-miR-1-3p, hsa-miR-100-5p, hsa-miR-101-3p, hsa-miR-105-5p, hsa-miR-106a-5p, hsa-miR-106b-5p, hsa-miR-10a-5p, hsa-miR-1178-5p, hsa-miR-1181, hsa-miR-1183, hsa-miR-1193, hsa-miR-1199-3p,
hsa-miR-1199-5p, hsa-miR-1200, hsa-miR-1204, hsa-miR-1207-5p, hsa-miR-122-5p, hsa-miR-1226-3p, hsa-miR-1226-5p, hsa-miR-1227-5p, hsa-miR-1228-3p, hsa-miR-1229-3p, hsa-miR-1231, hsa-miR-1233-5p, hsa-miR-1237-3p, hsa-miR-1238-3p, hsa-miR-124-3p, hsa-miR-1247-3p, hsa-miR-1248, hsa-miR-1253, hsa-miR-1255a, hsa-miR-1255b-5p, hsa-miR-1256, hsa-miR-125a-3p, hsa-miR-125a-5p, hsa-miR-125b-5p, hsa-miR-1260b,
hsa-miR-1264, hsa-miR-1266-3p, hsa-miR-127-5p, hsa-miR-1273h-3p, hsa-miR-1273h-5p, hsa-miR-1276, hsa-miR-1277-5p, hsa-miR-128-1-5p, hsa-miR-128-2-5p, hsa-miR-1285-3p, hsa-miR-1287-3p, hsa-miR-129-5p, hsa-miR-1290, hsa-miR-1292-5p, hsa-miR-1296-5p, hsa-miR-1297, hsa-miR-1303, hsa-miR-1304-3p, hsa-miR-1304-5p, hsa-miR-1305, hsa-miR-1306-3p, hsa-miR-1306-5p, hsa-miR-130a-3p, hsa-miR-130a-5p, hsa-miR-130b-3p,
hsa-miR-132-3p, hsa-miR-132-5p, hsa-miR-1323, hsa-miR-134-5p, hsa-miR-135a-5p, hsa-miR-135b-5p, hsa-miR-139-5p, hsa-miR-141-3p, hsa-miR-142-3p, hsa-miR-143-3p, hsa-miR-144-3p, hsa-miR-145-5p, hsa-miR-1468-3p, hsa-miR-146a-3p, hsa-miR-146a-5p, hsa-miR-146b-3p, hsa-miR-146b-5p, hsa-miR-147a, hsa-miR-148a-3p, hsa-miR-148b-3p, hsa-miR-148b-5p, hsa-miR-149-3p, hsa-miR-149-5p, hsa-miR-150-5p, hsa-miR-151a-5p,
hsa-miR-151b, hsa-miR-152-3p, hsa-miR-153-3p, hsa-miR-153-5p, hsa-miR-155-3p, hsa-miR-155-5p, hsa-miR-15a-3p, hsa-miR-15a-5p, hsa-miR-15b-5p, hsa-miR-16-1-3p, hsa-miR-16-2-3p, hsa-miR-16-5p, hsa-miR-17-3p, hsa-miR-17-5p, hsa-miR-181a-5p, hsa-miR-181b-2-3p, hsa-miR-181b-5p, hsa-miR-181c-5p, hsa-miR-181d-5p, hsa-miR-182-5p, hsa-miR-1827, hsa-miR-183-3p, hsa-miR-183-5p, hsa-miR-185-5p, hsa-miR-186-3p,
hsa-miR-186-5p, hsa-miR-187-5p, hsa-miR-18a-3p, hsa-miR-18a-5p, hsa-miR-1908-3p, hsa-miR-1909-3p, hsa-miR-190a-3p, hsa-miR-191-5p, hsa-miR-1910-3p, hsa-miR-1911-5p, hsa-miR-1913, hsa-miR-1914-3p, hsa-miR-1915-3p, hsa-miR-192-5p, hsa-miR-193a-5p, hsa-miR-193b-3p, hsa-miR-193b-5p, hsa-miR-195-3p, hsa-miR-195-5p, hsa-miR-196a-3p, hsa-miR-196a-5p, hsa-miR-197-3p, hsa-miR-1976, hsa-miR-199a-3p, hsa-miR-199b-3p,
hsa-miR-19a-3p, hsa-miR-19b-3p, hsa-miR-200a-3p, hsa-miR-200a-5p, hsa-miR-200b-3p, hsa-miR-200b-5p, hsa-miR-200c-3p, hsa-miR-203b-3p, hsa-miR-204-5p, hsa-miR-208a-5p, hsa-miR-208b-5p, hsa-miR-20a-3p, hsa-miR-20a-5p, hsa-miR-20b-5p, hsa-miR-21-5p, hsa-miR-211-5p, hsa-miR-2115-3p, hsa-miR-212-5p, hsa-miR-215-5p, hsa-miR-216a-5p, hsa-miR-218-1-3p, hsa-miR-218-5p, hsa-miR-219b-3p, hsa-miR-22-3p, hsa-miR-221-3p,
hsa-miR-222-3p, hsa-miR-222-5p, hsa-miR-223-5p, hsa-miR-224-3p, hsa-miR-224-5p, hsa-miR-2276-5p, hsa-miR-23a-3p, hsa-miR-23b-3p, hsa-miR-23c, hsa-miR-24-3p, hsa-miR-2467-3p, hsa-miR-25-3p, hsa-miR-2682-5p, hsa-miR-26a-2-3p, hsa-miR-26a-5p, hsa-miR-26b-5p, hsa-miR-27b-5p, hsa-miR-296-3p, hsa-miR-297, hsa-miR-298, hsa-miR-299-3p, hsa-miR-29a-3p, hsa-miR-300, hsa-miR-301a-3p, hsa-miR-301b-3p,
hsa-miR-302a-3p, hsa-miR-302a-5p, hsa-miR-302b-3p, hsa-miR-302c-3p, hsa-miR-302d-3p, hsa-miR-302e, hsa-miR-302f, hsa-miR-3064-5p, hsa-miR-3065-5p, hsa-miR-30a-3p, hsa-miR-30b-3p, hsa-miR-30b-5p, hsa-miR-30c-1-3p, hsa-miR-30c-2-3p, hsa-miR-30d-3p, hsa-miR-30e-3p, hsa-miR-31-5p, hsa-miR-3118, hsa-miR-3119, hsa-miR-3120-3p, hsa-miR-3121-3p, hsa-miR-3122, hsa-miR-3123, hsa-miR-3124-3p, hsa-miR-3125,
hsa-miR-3128, hsa-miR-3129-5p, hsa-miR-3148, hsa-miR-3150a-5p, hsa-miR-3150b-5p, hsa-miR-3151-5p, hsa-miR-3153, hsa-miR-3155a, hsa-miR-3155b, hsa-miR-3156-5p, hsa-miR-3157-5p, hsa-miR-3160-3p, hsa-miR-3160-5p, hsa-miR-3161, hsa-miR-3163, hsa-miR-3164, hsa-miR-3167, hsa-miR-3173-5p, hsa-miR-3176, hsa-miR-3178, hsa-miR-3184-5p, hsa-miR-3187-3p, hsa-miR-3187-5p, hsa-miR-3190-5p, hsa-miR-3194-3p,
hsa-miR-3196, hsa-miR-32-5p, hsa-miR-320a-3p, hsa-miR-324-3p, hsa-miR-324-5p, hsa-miR-328-3p, hsa-miR-329-3p, hsa-miR-330-5p, hsa-miR-331-5p, hsa-miR-335-3p, hsa-miR-335-5p, hsa-miR-338-3p, hsa-miR-339-5p, hsa-miR-33a-5p, hsa-miR-33b-3p, hsa-miR-33b-5p, hsa-miR-340-5p, hsa-miR-342-3p, hsa-miR-34a-5p, hsa-miR-34b-3p, hsa-miR-34b-5p, hsa-miR-34c-5p, hsa-miR-3609, hsa-miR-361-5p, hsa-miR-3612,
hsa-miR-3613-3p, hsa-miR-3616-5p, hsa-miR-362-3p, hsa-miR-362-5p, hsa-miR-3622a-3p, hsa-miR-3622a-5p, hsa-miR-3622b-3p, hsa-miR-363-3p, hsa-miR-3652, hsa-miR-3658, hsa-miR-3659, hsa-miR-3666, hsa-miR-367-3p, hsa-miR-367-5p, hsa-miR-3670, hsa-miR-3671, hsa-miR-3672, hsa-miR-3678-3p, hsa-miR-3680-3p, hsa-miR-3680-5p, hsa-miR-3686, hsa-miR-3689a-3p, hsa-miR-3689b-3p, hsa-miR-3689c, hsa-miR-3691-3p,
hsa-miR-3692-5p, hsa-miR-371a-5p, hsa-miR-371b-5p, hsa-miR-372-3p, hsa-miR-372-5p, hsa-miR-373-3p, hsa-miR-373-5p, hsa-miR-374a-5p, hsa-miR-374b-5p, hsa-miR-374c-3p, hsa-miR-375-3p, hsa-miR-376a-3p, hsa-miR-376b-3p, hsa-miR-377-5p, hsa-miR-378a-5p, hsa-miR-378j, hsa-miR-381-3p, hsa-miR-381-5p, hsa-miR-383-3p, hsa-miR-383-5p, hsa-miR-3909, hsa-miR-3911, hsa-miR-3912-3p, hsa-miR-3913-5p, hsa-miR-3916,
hsa-miR-3919, hsa-miR-3921, hsa-miR-3922-3p, hsa-miR-3924, hsa-miR-3928-3p, hsa-miR-3928-5p, hsa-miR-3929, hsa-miR-3934-5p, hsa-miR-3937, hsa-miR-3941, hsa-miR-3973, hsa-miR-3976, hsa-miR-3977, hsa-miR-410-3p, hsa-miR-411-5p, hsa-miR-423-3p, hsa-miR-423-5p, hsa-miR-4252, hsa-miR-4255, hsa-miR-4257, hsa-miR-4262, hsa-miR-4269, hsa-miR-4276, hsa-miR-4279, hsa-miR-4282,
hsa-miR-4284, hsa-miR-4287, hsa-miR-4288, hsa-miR-429, hsa-miR-4290, hsa-miR-4292, hsa-miR-4295, hsa-miR-4300, hsa-miR-4303, hsa-miR-4306, hsa-miR-4308, hsa-miR-431-5p, hsa-miR-4311, hsa-miR-4324, hsa-miR-4325, hsa-miR-4326, hsa-miR-4328, hsa-miR-433-3p, hsa-miR-4425, hsa-miR-4426, hsa-miR-4430, hsa-miR-4435, hsa-miR-4443, hsa-miR-4446-5p, hsa-miR-4447,
hsa-miR-4452, hsa-miR-4465, hsa-miR-4466, hsa-miR-4468, hsa-miR-4469, hsa-miR-4471, hsa-miR-4472, hsa-miR-4478, hsa-miR-4480, hsa-miR-4486, hsa-miR-4487, hsa-miR-4491, hsa-miR-4492, hsa-miR-4493, hsa-miR-4495, hsa-miR-4498, hsa-miR-449b-3p, hsa-miR-449c-5p, hsa-miR-4501, hsa-miR-4505, hsa-miR-4508, hsa-miR-450a-1-3p, hsa-miR-450b-5p, hsa-miR-4510, hsa-miR-4514,
hsa-miR-4517, hsa-miR-4524a-3p, hsa-miR-4529-5p, hsa-miR-4537, hsa-miR-454-3p, hsa-miR-455-3p, hsa-miR-4635, hsa-miR-4639-3p, hsa-miR-4639-5p, hsa-miR-4643, hsa-miR-4644, hsa-miR-4645-5p, hsa-miR-4647, hsa-miR-4649-3p, hsa-miR-4651, hsa-miR-4652-3p, hsa-miR-4653-5p, hsa-miR-4657, hsa-miR-4659a-3p, hsa-miR-4659b-3p, hsa-miR-466, hsa-miR-4662a-3p, hsa-miR-4662b, hsa-miR-4668-3p, hsa-miR-4668-5p,
hsa-miR-4672, hsa-miR-4673, hsa-miR-4676-5p, hsa-miR-4678, hsa-miR-4679, hsa-miR-4680-5p, hsa-miR-4682, hsa-miR-4684-5p, hsa-miR-4685-3p, hsa-miR-4686, hsa-miR-4691-5p, hsa-miR-4692, hsa-miR-4693-3p, hsa-miR-4694-3p, hsa-miR-4694-5p, hsa-miR-4695-5p, hsa-miR-4698, hsa-miR-4701-5p, hsa-miR-4706, hsa-miR-4708-5p, hsa-miR-4709-3p, hsa-miR-4710, hsa-miR-4712-3p, hsa-miR-4712-5p, hsa-miR-4716-5p,
hsa-miR-4720-5p, hsa-miR-4722-5p, hsa-miR-4724-3p, hsa-miR-4724-5p, hsa-miR-4726-3p, hsa-miR-4727-5p, hsa-miR-4728-5p, hsa-miR-4729, hsa-miR-4731-5p, hsa-miR-4736, hsa-miR-4738-3p, hsa-miR-4742-3p, hsa-miR-4742-5p, hsa-miR-4743-3p, hsa-miR-4749-5p, hsa-miR-4755-3p, hsa-miR-4755-5p, hsa-miR-4757-5p, hsa-miR-4763-3p, hsa-miR-4766-3p, hsa-miR-4766-5p, hsa-miR-4768-5p, hsa-miR-4770, hsa-miR-4772-3p, hsa-miR-4775,
hsa-miR-4777-3p, hsa-miR-4778-5p, hsa-miR-4781-3p, hsa-miR-4789-3p, hsa-miR-4789-5p, hsa-miR-4790-5p, hsa-miR-4793-3p, hsa-miR-4795-5p, hsa-miR-4796-3p, hsa-miR-4797-5p, hsa-miR-4799-3p, hsa-miR-4802-3p, hsa-miR-483-3p, hsa-miR-483-5p, hsa-miR-484, hsa-miR-485-5p, hsa-miR-486-5p, hsa-miR-488-3p, hsa-miR-490-5p, hsa-miR-491-5p, hsa-miR-494-3p, hsa-miR-495-3p, hsa-miR-496, hsa-miR-497-3p, hsa-miR-498-5p,
hsa-miR-5001-3p, hsa-miR-5001-5p, hsa-miR-5006-3p, hsa-miR-5006-5p, hsa-miR-5007-5p, hsa-miR-5009-3p, hsa-miR-500b-5p, hsa-miR-501-5p, hsa-miR-5011-5p, hsa-miR-503-5p, hsa-miR-505-3p, hsa-miR-507, hsa-miR-508-5p, hsa-miR-511-3p, hsa-miR-512-3p, hsa-miR-512-5p, hsa-miR-513c-5p, hsa-miR-514b-5p, hsa-miR-515-3p, hsa-miR-515-5p, hsa-miR-5186, hsa-miR-5189-5p, hsa-miR-518a-3p, hsa-miR-518b, hsa-miR-518c-3p,
hsa-miR-518d-3p, hsa-miR-518f-3p, hsa-miR-5194, hsa-miR-5195-3p, hsa-miR-5195-5p, hsa-miR-5197-3p, hsa-miR-519d-3p, hsa-miR-519d-5p, hsa-miR-519e-3p, hsa-miR-519e-5p, hsa-miR-520a-3p, hsa-miR-520a-5p, hsa-miR-520b-3p, hsa-miR-520c-3p, hsa-miR-520d-3p, hsa-miR-520d-5p, hsa-miR-520e-3p, hsa-miR-520f-5p, hsa-miR-520g-3p, hsa-miR-520h, hsa-miR-522-3p, hsa-miR-524-5p, hsa-miR-526b-3p, hsa-miR-526b-5p, hsa-miR-541-3p,
hsa-miR-543, hsa-miR-544b, hsa-miR-548a-3p, hsa-miR-548ae-3p, hsa-miR-548ah-3p, hsa-miR-548ah-5p, hsa-miR-548aj-3p, hsa-miR-548aj-5p, hsa-miR-548am-3p, hsa-miR-548ao-5p, hsa-miR-548aq-3p, hsa-miR-548as-3p, hsa-miR-548at-5p, hsa-miR-548au-3p, hsa-miR-548av-5p, hsa-miR-548aw, hsa-miR-548ax, hsa-miR-548az-5p, hsa-miR-548c-3p, hsa-miR-548e-5p, hsa-miR-548f-5p, hsa-miR-548g-3p, hsa-miR-548g-5p, hsa-miR-548j-3p, hsa-miR-548k,
hsa-miR-548l, hsa-miR-548m, hsa-miR-548n, hsa-miR-548o-3p, hsa-miR-548p, hsa-miR-548s, hsa-miR-548t-5p, hsa-miR-548x-3p, hsa-miR-548x-5p, hsa-miR-552-5p, hsa-miR-555, hsa-miR-556-5p, hsa-miR-557, hsa-miR-5571-5p, hsa-miR-558, hsa-miR-5580-3p, hsa-miR-5580-5p, hsa-miR-5585-3p, hsa-miR-5585-5p, hsa-miR-5586-3p, hsa-miR-5588-5p, hsa-miR-5589-5p, hsa-miR-5591-5p, hsa-miR-561-3p, hsa-miR-567,
hsa-miR-568, hsa-miR-5681a, hsa-miR-5681b, hsa-miR-5688, hsa-miR-5691, hsa-miR-5692a, hsa-miR-5695, hsa-miR-5696, hsa-miR-5697, hsa-miR-573, hsa-miR-574-5p, hsa-miR-575, hsa-miR-576-3p, hsa-miR-577, hsa-miR-578, hsa-miR-5787, hsa-miR-582-3p, hsa-miR-582-5p, hsa-miR-583, hsa-miR-588, hsa-miR-590-3p, hsa-miR-599, hsa-miR-603, hsa-miR-605-3p, hsa-miR-607,
hsa-miR-6071, hsa-miR-6073, hsa-miR-6077, hsa-miR-608, hsa-miR-6081, hsa-miR-6083, hsa-miR-6086, hsa-miR-6088, hsa-miR-6090, hsa-miR-612, hsa-miR-6126, hsa-miR-6127, hsa-miR-6129, hsa-miR-6130, hsa-miR-6132, hsa-miR-6133, hsa-miR-6134, hsa-miR-615-3p, hsa-miR-615-5p, hsa-miR-616-5p, hsa-miR-6165, hsa-miR-618, hsa-miR-619-5p, hsa-miR-624-3p, hsa-miR-627-3p,
hsa-miR-630, hsa-miR-632, hsa-miR-636, hsa-miR-640, hsa-miR-642a-5p, hsa-miR-644a, hsa-miR-649, hsa-miR-6499-3p, hsa-miR-650, hsa-miR-6504-5p, hsa-miR-6506-5p, hsa-miR-6507-3p, hsa-miR-6507-5p, hsa-miR-651-3p, hsa-miR-6511a-5p, hsa-miR-6512-3p, hsa-miR-6513-5p, hsa-miR-6514-3p, hsa-miR-6516-5p, hsa-miR-652-5p, hsa-miR-654-5p, hsa-miR-655-5p, hsa-miR-660-3p, hsa-miR-661, hsa-miR-664b-5p,
hsa-miR-665, hsa-miR-668-3p, hsa-miR-670-3p, hsa-miR-6715b-5p, hsa-miR-6720-5p, hsa-miR-6722-3p, hsa-miR-6722-5p, hsa-miR-6726-5p, hsa-miR-6731-3p, hsa-miR-6731-5p, hsa-miR-6732-3p, hsa-miR-6733-5p, hsa-miR-6734-5p, hsa-miR-6736-3p, hsa-miR-6738-3p, hsa-miR-6738-5p, hsa-miR-6739-5p, hsa-miR-6740-3p, hsa-miR-6742-5p, hsa-miR-6744-3p, hsa-miR-6744-5p, hsa-miR-6749-3p, hsa-miR-675-5p, hsa-miR-6751-3p, hsa-miR-6756-5p,
hsa-miR-6757-3p, hsa-miR-6758-5p, hsa-miR-6760-5p, hsa-miR-6762-5p, hsa-miR-6764-5p, hsa-miR-6765-5p, hsa-miR-6766-5p, hsa-miR-6768-5p, hsa-miR-6778-3p, hsa-miR-6778-5p, hsa-miR-6779-5p, hsa-miR-6780a-5p, hsa-miR-6782-5p, hsa-miR-6783-5p, hsa-miR-6785-5p, hsa-miR-6787-3p, hsa-miR-6788-5p, hsa-miR-6790-3p, hsa-miR-6791-3p, hsa-miR-6791-5p, hsa-miR-6792-3p, hsa-miR-6792-5p, hsa-miR-6794-3p, hsa-miR-6796-5p, hsa-miR-6799-3p,
hsa-miR-6799-5p, hsa-miR-6804-5p, hsa-miR-6805-3p, hsa-miR-6806-3p, hsa-miR-6808-5p, hsa-miR-6809-3p, hsa-miR-6814-5p, hsa-miR-6815-5p, hsa-miR-6819-3p, hsa-miR-6820-3p, hsa-miR-6820-5p, hsa-miR-6821-3p, hsa-miR-6821-5p, hsa-miR-6827-5p, hsa-miR-6829-3p, hsa-miR-6832-3p, hsa-miR-6832-5p, hsa-miR-6833-3p, hsa-miR-6834-5p, hsa-miR-6836-3p, hsa-miR-6836-5p, hsa-miR-6839-5p, hsa-miR-6840-3p, hsa-miR-6842-3p, hsa-miR-6843-3p,
hsa-miR-6845-3p, hsa-miR-6845-5p, hsa-miR-6847-5p, hsa-miR-6848-3p, hsa-miR-6849-3p, hsa-miR-6852-3p, hsa-miR-6853-5p, hsa-miR-6854-5p, hsa-miR-6856-5p, hsa-miR-6858-3p, hsa-miR-6859-5p, hsa-miR-6860, hsa-miR-6864-3p, hsa-miR-6865-5p, hsa-miR-6867-5p, hsa-miR-6868-3p, hsa-miR-6868-5p, hsa-miR-6869-5p, hsa-miR-6873-5p, hsa-miR-6874-3p, hsa-miR-6877-3p, hsa-miR-6877-5p, hsa-miR-6878-3p, hsa-miR-6878-5p, hsa-miR-6882-3p,
hsa-miR-6882-5p, hsa-miR-6883-5p, hsa-miR-6884-3p, hsa-miR-6884-5p, hsa-miR-6887-3p, hsa-miR-6890-3p, hsa-miR-6890-5p, hsa-miR-6892-3p, hsa-miR-6893-5p, hsa-miR-6894-3p, hsa-miR-7-1-3p, hsa-miR-7-2-3p, hsa-miR-7-5p, hsa-miR-7106-5p, hsa-miR-7150, hsa-miR-7154-5p, hsa-miR-7158-3p, hsa-miR-7159-3p, hsa-miR-7160-5p, hsa-miR-744-5p, hsa-miR-759, hsa-miR-762, hsa-miR-764, hsa-miR-766-3p, hsa-miR-770-5p,
hsa-miR-7703, hsa-miR-7704, hsa-miR-7853-5p, hsa-miR-7855-5p, hsa-miR-7976, hsa-miR-7977, hsa-miR-8054, hsa-miR-8055, hsa-miR-8057, hsa-miR-8059, hsa-miR-8060, hsa-miR-8063, hsa-miR-8064, hsa-miR-8066, hsa-miR-8081, hsa-miR-8085, hsa-miR-8086, hsa-miR-8485, hsa-miR-873-3p, hsa-miR-876-5p, hsa-miR-877-3p, hsa-miR-877-5p, hsa-miR-885-3p, hsa-miR-887-3p, hsa-miR-887-5p,
hsa-miR-9-3p, hsa-miR-9-5p, hsa-miR-920, hsa-miR-92a-3p, hsa-miR-92b-3p, hsa-miR-93-3p, hsa-miR-93-5p, hsa-miR-936, hsa-miR-939-3p, hsa-miR-940, hsa-miR-942-3p, hsa-miR-942-5p, hsa-miR-943, hsa-miR-9500, hsa-miR-98-3p, hsa-miR-98-5p, hsa-miR-99a-5p, hsa-miR-99b-5p
